mmu-miR-5100
Mus musculus, Enrichr library TargetScan microRNA 2017

Set type: predicted targets of a microRNA
Resource: http://www.targetscan.org/

Genes (264):
Abca1, Abtb3, Acsm5, Adamts2, Adamtsl3, Adcy7, Adra1d, Aff3, Ago4, Ajuba, Amd1, Ankrd23, Arfgef2, Arl4c, Asb9, Atp6v1a, B4galt4, BCL2L2-PABPN1, Bdh1, Bloc1s4, Btbd1, Btbd7, BTN2A1, C15ORF52, C1ORF186,
C1ORF21, C1ql3, C8ORF46, C9ORF139, C9ORF47, Cacna1s, Caln1, Camk1g, Ccdc28b, Ccdc32, Cdc14a, Cdc42, Cdk19, Celsr1, Cldn19, Clic4, Cmklr1, Cmtm4, Cnpy1, Col4a1, Commd10, Commd2, Creb5, Crebl2, Crispld2,
Ctdspl, Cul4a, Cxadr, Cxxc5, Cybb, Ahrr, Cyp27b1, Cyp7a1, Dazap1, Dcaf10, Dclk1, Dcp1a, Dctn4, Dlg3, Dlgap2, Dnah14, Dnajb12, Dock4, Dyrk2, E2f2, Efnb2, Egln1, Eif1ax, Elf5, Endod1,
Etv5, Exoc6, Exosc6, Extl1, Ezr, Fam117b, Fam169a, Fam199x, Fam76a, Fam78a, Fbxo30, Fbxo32, Fchsd2, Fcmr, Fen1, Fkbp1a, Foxj2, Foxm1, Foxn2, Frat2, Frmd4a, Fzd3, Gabrp, Gk5, Gpr153,
H1f0, Havcr2, Hemk1, Hipk1, HLA-DOB, Hmga1, Hnrnpk, Hoxb4, Hs6st2, Hs6st3, Hus1, Ibtk, Ids, Ifit2, Ikzf4, Inhbb, Irf2bp2, Kcnc1, Kctd12, Kctd16, Kctd3, KIAA1217, Kif18a, Klc2, Klhl9,
Kndc1, Lgalsl, Limd2, Lmtk2, Lonrf2, Lrig1, Lrp11, Lrp4, Lrrc10, Lysmd3, Mafb, Maml3, Mamld1, Masp1, Mbnl3, Mettl8, Mfap2, Mllt3, Mob3b, Mtdh, Nav1, Nav3, Ncbp2, Ndst3, Nell2,
Nfasc, Nipal2, Nipal4, Numbl, Ogt, Onecut2, Ovol1, P2rx7, Pabpn1, Paqr4, Paqr7, Pard6g, Parva, Pcdh8, Pcmtd1, Pdyn, Phlda1, Phox2b, Pip4k2b, Pitpnb, Pkd1l2, Pla2g12a, Plcb1, Plekhb2, Plekhf2,
Plekhm3, Ppp1r3g, Prdm16, Prkci, Prkcq, Prrg3, Ptk7, Ptpn3, Ptprb, Ptpre, Ptprf, Ptprh, Rab14, Rab31, Rap2a, Rbbp9, Rc3h1, Rcc2, Rgs5, Rin2, Ripk4, Rnd3, Rpa1, Rprd1b, Rps29,
Rtl6, Samd12, Sash3, Scamp5, Scn3a, Sel1l, Sema3e, Aig1, Sf3b5, Shisal1, Slc24a2, Slc29a2, Slc2a1, Slc35e2, SLC35E2B, Slc6a17, Slc9b1, Slco3a1, Slitrk5, Slmap, Smoc1, Snap29, Sncaip, Snrnp200, Snx21,
Sp6, Spin1, Spryd4, Sspn, St8sia1, Sulf2, Susd1, Syde1, Syp, Tfap2c, Thbs2, Ticrr, Tigit, Tm4sf1, Tmem120a, Tmem120b, Tmem121b, Tmem145, Tmem43, Tmem50a, Tmprss2, Tmx1, Tnfaip2, Tob2, Trim67,
Ubr7, Ubxn10, Uri1, Urm1, Vegfa, Vit, Wdcp, Wnk3, Zfp36l2, Zmat3, ZNF469, ZNF585B, ZNF831, Znrf1
